# SIN3A_K562_hg19_2 (part 2 of 3)

Organism: Homo sapiens
Source: Harmonizome dataset ENCODE Transcription Factor Binding Site Profiles
Set type: transcription factor binding site profile
Association: gene-transcription factor binding site profile associations by binding of transcription factor near transcription start site of gene in cell line
Measurement: transcription factor DNA-binding by ChIP-seq

Genes, continued:
HEXA-AS1, HEXD, HEXIM1, HEXIM2, HEY1, HEY2, HFM1, HGS, HGSNAT, HHATL, HHEX, HIBADH, HIBCH, HIC2, HIF1A, HIGD1A, HIGD2A, HIGD2B, HIKESHI, HILPDA, HINFP, HINT1, HINT3, HIP1, HIPK1,
HIPK2, HIPK3, HIRA, HIRIP3, HIVEP1, HJURP, HK2, HLCS, HM13, HMBOX1, HMBS, HMG20A, HMG20B, HMGA1, HMGB1, HMGB2, HMGCL, HMGCR, HMGCS1, HMGN1, HMGN2, HMGN4, HMGXB3, HMGXB4, HMMR,
HMOX2, HMX3, HNRNPA1, HNRNPA1L2, HNRNPA1P10, HNRNPA2B1, HNRNPA3, HNRNPAB, HNRNPC, HNRNPD, HNRNPDL, HNRNPF, HNRNPH1, HNRNPH2, HNRNPH3, HNRNPK, HNRNPL, HNRNPLL, HNRNPM, HNRNPR, HNRNPU, HNRNPUL1, HNRNPUL2, HNRNPUL2-BSCL2, HOMER1,
HOMEZ, HOOK2, HOOK3, HOXB3, HOXB4, HOXB9, HOXC13, HOXC9, HP1BP3, HPCA, HPCAL1, HPD, HPF1, HPRT1, HPS1, HPS3, HPS4, HPS5, HPS6, HRAS, HRC, HRH3, HROB, HS1BP3, HS2ST1,
HS3ST3A1, HS3ST3B1, HSBP1, HSCB, HSD11B1L, HSD11B2, HSD17B1, HSD17B10, HSD17B11, HSD17B14, HSD17B4, HSD3B7, HSDL1, HSDL2, HSF1, HSF2, HSF2BP, HSF4, HSP90AA1, HSP90AB1, HSP90B1, HSPA13, HSPA14, HSPA1L, HSPA4,
HSPA4L, HSPA5, HSPA8, HSPA9, HSPB1, HSPB9, HSPBAP1, HSPBP1, HSPD1, HSPE1, HSPE1-MOB4, HSPG2, HSPH1, HTATSF1, HTR5A, HTRA2, HTT, HTT-AS, HUS1, HUWE1, HYAL2, HYAL3, HYCC2, HYKK, HYOU1,
HYPK, IARS1, IARS2, IBA57, ICA1, ICA1L, ICAM1, ICAM4, ICAM5, ICE1, ICE2, ICMT, ID1, ID2, ID3, IDE, IDH1, IDH2, IDH3A, IDH3B, IDH3G, IDI1, IDNK, IDUA, IER2,
IER3, IER3IP1, IER5, IFI27L1, IFI30, IFI35, IFNAR1, IFNAR2, IFNGR1, IFNGR2, IFRD2, IFT122, IFT140, IFT172, IFT20, IFT22, IFT25, IFT38, IFT43, IFT46, IFT52, IFT54, IFT56, IFT57, IFT70A,
IFT70B, IFT80, IFT88, IGBP1, IGF2BP1, IGF2BP2, IGF2BP3, IGF2R, IGFBP4, IGFLR1, IGHMBP2, IGSF3, IK, IKBIP, IKBKB, IKZF1, IKZF4, IKZF5, IL10RB, IL11RA, IL13RA1, IL15RA, IL17D, IL17RA, IL17RD,
IL6, IL6ST, ILF2, ILF3, ILK, ILKAP, IMMP1L, IMMP2L, IMMT, IMP3, IMP4, IMPA1, IMPA2, IMPACT, IMPDH1, IMPDH2, INAFM1, INCA1, INCENP, INF2, ING1, ING2, ING3, ING4, ING5,
INIP, INKA1, INKA2, INO80, INO80B, INO80B-WBP1, INO80D, INO80E, INPP4A, INPP5A, INPP5B, INPP5E, INPP5F, INPP5K, INPPL1, INSIG1, INSM2, INSR, INSRR, INTS1, INTS10, INTS11, INTS12, INTS13, INTS14,
INTS15, INTS2, INTS4, INTS5, INTS6, INTS7, INTS8, INTS9, INTU, INVS, IP6K2, IPMK, IPO11, IPO13, IPO4, IPO7, IPO9, IPPK, IQCC, IQCE, IQCH, IQCK, IQGAP1, IQGAP3, IQSEC3,
IQUB, IRAG1-AS1, IRAK1, IRAK1BP1, IRAK2, IRAK4, IREB2, IRF2, IRF2BP1, IRF2BP2, IRF2BPL, IRF3, IRF7, IRF9, IRGQ, IRX5, ISCA1, ISCA2, ISCU, ISG15, ISG20, ISG20L2, ISL2, ISOC1, ISOC2,
IST1, ISY1, ISY1-RAB43, ISYNA1, ITCH, ITFG1, ITFG2, ITGAV, ITGB1, ITGB1BP1, ITGB3, ITGB3BP, ITGB5, ITPA, ITPKA, ITPKC, ITPR1, ITPR2, ITPR3, ITPRID2, ITSN2, IVNS1ABP, IWS1, IZUMO4, JADE1,
JADE2, JAG2, JAGN1, JAK1, JAK2, JARID2, JKAMP, JMJD1C, JMJD4, JMJD6, JMJD7, JMJD7-PLA2G4B, JMJD8, JMY, JOSD1, JPT1, JPT2, JPX, JRK, JRKL, JTB, JUN, JUNB, JUND, JUP,
KANK2, KANSL2, KANSL3, KARS1, KAT2A, KAT2B, KAT5, KAT6A, KAT6B, KAT7, KAT8, KATNA1, KATNAL1, KATNB1, KATNBL1, KATNIP, KBTBD2, KBTBD3, KBTBD4, KBTBD6, KCMF1, KCNAB2, KCNC1, KCNC4, KCNH2,
KCNH4, KCNH6, KCNK1, KCNK12, KCNK5, KCNQ1OT1, KCNS2, KCTD10, KCTD11, KCTD13, KCTD15, KCTD16, KCTD18, KCTD19, KCTD2, KCTD20, KCTD21, KCTD3, KCTD5, KCTD6, KCTD7, KCTD9, KDELR1, KDELR2, KDM1A,
KDM1B, KDM2A, KDM3A, KDM3B, KDM4A, KDM4B, KDM4C, KDM4D, KDM5A, KDM5B, KDM5C, KDM6B, KDM7A, KDM8, KDSR, KEAP1, KGD4, KHDC1, KHDC4, KHDRBS1, KHK, KHNYN, KHSRP, KIAA0232, KIAA0319L,
KIAA0513, KIAA0586, KIAA0753, KIAA0825, KIAA1143, KIAA1191, KIAA1328, KIAA1586, KIAA1958, KIAA2013, KICS2, KIDINS220, KIF11, KIF13A, KIF13B, KIF14, KIF15, KIF17, KIF18A, KIF18B, KIF1B, KIF1C, KIF20A, KIF20B, KIF21A,
KIF21B, KIF22, KIF23, KIF24, KIF2A, KIF2C, KIF3A, KIF3B, KIF3C, KIF4A, KIF5A, KIF5B, KIF9, KIFAP3, KIFBP, KIFC2, KIFC3, KIN, KISS1R, KIZ, KLC1, KLC2, KLC4, KLF1, KLF10,
KLF11, KLF13, KLF15, KLF16, KLF2, KLF3, KLF6, KLF9, KLHDC1, KLHDC10, KLHDC2, KLHDC3, KLHDC4, KLHDC8B, KLHL10, KLHL11, KLHL12, KLHL15, KLHL17, KLHL18, KLHL2, KLHL20, KLHL21, KLHL22, KLHL23,
KLHL24, KLHL26, KLHL28, KLHL36, KLHL7, KLHL8, KLLN, KMT2A, KMT2C, KMT2D, KMT2E, KMT5A, KMT5B, KMT5C, KNL1, KNOP1, KNSTRN, KNTC1, KPNA1, KPNA2, KPNA4, KPNA5, KPNA6, KPNB1, KPTN,
KRABD3, KRABD5, KRAS, KRCC1, KREMEN2, KRI1, KRIT1, KRT10, KRT10-AS1, KRT18, KRT8, KRTCAP2, KTI12, KTN1, KTN1-AS1, KXD1, KYAT1, KYAT3, L1CAM, L2HGDH, L3HYPDH, L3MBTL2, LACTB, LACTB2, LAGE3,
LAMA5, LAMP1, LAMTOR1, LAMTOR2, LAMTOR3, LAMTOR5, LANCL2, LAP3, LAPTM4A, LAPTM4B, LARGE2, LARP1B, LARP4, LARP7, LARS1, LARS2, LAS1L, LASP1, LATS1, LBR, LBX2, LCA5L, LCMT1, LCMT2, LCOR,
LCORL, LCP1, LDAF1, LDAH, LDB1, LDHA, LDHB, LDLR, LDLRAD3, LEF1, LEMD2, LEMD3, LENG1, LENG8, LENG9, LEO1, LEPR, LEPROT, LEPROTL1, LETM1, LETMD1, LGALS1, LGALS8-AS1, LHB, LHFPL4,
LHFPL5, LIAS, LIAT1, LIG1, LIG3, LIMA1, LIMD1, LIMK1, LIMK2, LIMS1, LIN37, LIN52, LIN54, LIN7B, LIN7C, LIN9, LINC00115, LINC00200, LINC00235, LINC00273, LINC00466, LINC00467, LINC00475, LINC00485, LINC00526,
LINC01011, LINC01194, LINC01465, LINC01547, LINC02897, LINS1, LIPT1, LIX1L, LLGL2, LLPH, LMAN1, LMAN2, LMBR1, LMBRD2, LMF2, LMLN, LMNA, LMNB1, LMNB2, LMNTD2, LMO2, LMO4, LMTK2, LNP1, LNPEP,
LNPK, LNX2, LOC100126784, LOC100128164, LOC100129518, LOC100129917, LOC100130691, LOC100130950, LOC100130987, LOC100131564, LOC100131655, LOC100131691, LOC100132352, LOC100132356, LOC100133091, LOC100133315, LOC100134368, LOC100268168, LOC100270746, LOC100272217, LOC100287015, LOC100287036, LOC100287042, LOC100288069, LOC100288842,
LOC100289230, LOC100289361, LOC100289495, LOC100289511, LOC100289561, LOC100294362, LOC100499484, LOC100505549, LOC100506023, LOC100506083, LOC100506207, LOC100506368, LOC100506469, LOC100506713, LOC100506804, LOC100506844, LOC100507053, LOC100507217, LOC100507250, LOC100507346, LOC100507373, LOC100507377, LOC100507462, LOC100507501, LOC100507557,
LOC100507564, LOC100507634, LOC100630918, LOC100630923, LOC143666, LOC145783, LOC148413, LOC150776, LOC151174, LOC153684, LOC154761, LOC256880, LOC257396, LOC283335, LOC283922, LOC284023, LOC284865, LOC286190, LOC339807, LOC339874, LOC374443, LOC389247, LOC391322, LOC399815, LOC401052,
LOC439994, LOC440600, LOC440700, LOC441242, LOC441601, LOC441666, LOC554206, LOC642236, LOC642361, LOC642852, LOC643339, LOC643387, LOC644656, LOC644961, LOC646626, LOC646762, LOC646862, LOC648691, LOC652276, LOC727710, LOC728323, LOC728613, LOC728730, LOC728739, LOC728743,
LOC728752, LOC729506, LOC729609, LOC729911, LOC81691, LOC93622, LOH12CR2, LONP1, LONP2, LONRF1, LPCAT3, LPCAT4, LPGAT1, LPIN1, LPIN2, LPIN3, LPXN, LRBA, LRCH1, LRCH3, LRCH4, LRFN4, LRGUK, LRIG2, LRP10,
LRP11, LRP12, LRP5, LRP6, LRP8, LRPAP1, LRPPRC, LRR1, LRRC14, LRRC24, LRRC27, LRRC32, LRRC36, LRRC37A3, LRRC40, LRRC41, LRRC42, LRRC45, LRRC46, LRRC47, LRRC56, LRRC57, LRRC58, LRRC59, LRRC61,
LRRC71, LRRC73, LRRC8A, LRRC8B, LRRC8D, LRRC8E, LRRCC1, LRRFIP2, LRSAM1, LRTOMT, LRWD1, LSG1, LSM1, LSM10, LSM14A, LSM14B, LSM3, LSM4, LSM5, LSM7, LSR, LSS, LTAP1, LTBP2, LTBR,
LTK, LTN1, LTO1, LTV1, LUC7L, LUC7L2, LUC7L3, LUZP1, LUZP6, LY6E, LY6E-DT, LYAR, LYL1, LYN, LYPLA1, LYPLA2, LYPLAL1, LYRM1, LYRM2, LYRM4, LYRM7, LYSET, LYSMD1, LYSMD2, LYSMD3,
LYST, LZIC, LZTFL1, LZTR1, LZTS2, M6PR, MACF1, MACIR, MACO1, MACROD1, MACROH2A1, MAD1L1, MAD2L1, MAD2L1BP, MADD, MAEA, MAF1, MAFA, MAFF, MAFG, MAFG-AS1, MAFK, MAGEA12, MAGOH, MAGOHB,
MAGT1, MAK, MAK16, MALAT1, MALSU1, MAML1, MAN1A1, MAN1A2, MAN1B1, MAN2A1, MAN2A2, MAN2B1, MAN2B2, MAN2C1, MANBA, MANBAL, MANEA, MANEAL, MAP10, MAP1A, MAP1B, MAP1LC3B, MAP1LC3C, MAP1S, MAP2K1,
MAP2K2, MAP2K3, MAP2K4, MAP2K5, MAP2K7, MAP3K1, MAP3K10, MAP3K11, MAP3K12, MAP3K14, MAP3K20, MAP3K3, MAP3K4, MAP3K5, MAP3K6, MAP3K7, MAP3K8, MAP4, MAP4K1, MAP4K2, MAP4K3, MAP4K5, MAP7D1, MAPDA, MAPK1,
MAPK11, MAPK12, MAPK14, MAPK15, MAPK1IP1L, MAPK6, MAPK7, MAPK8IP1, MAPK8IP2, MAPK8IP3, MAPK9, MAPKAP1, MAPKAPK3, MAPKAPK5, MAPKAPK5-AS1, MAPRE1, MAPRE2, MAPRE3, MARCHF3, MARCHF4, MARCHF5, MARCHF6, MARCHF7, MARCHF8, MARCKSL1,
MARF1, MARK2, MARK3, MARS1, MARS2, MAST2, MASTL, MAT2A, MAT2B, MATCAP1, MATCAP2, MATR3, MAU2, MAVS, MAX, MAZ, MBD1, MBD3, MBD4, MBD5, MBD6, MBIP, MBLAC1, MBLAC2, MBNL1,
MBNL2, MBOAT1, MBOAT2, MBOAT7, MBTD1, MBTPS1, MBTPS2, MCAM, MCAT, MCCC1, MCCC2, MCEE, MCF2L2, MCFD2, MCIDAS, MCL1, MCM10, MCM2, MCM3, MCM3AP, MCM3AP-AS1, MCM4, MCM5, MCM6, MCM7,
MCM8, MCMBP, MCOLN1, MCPH1, MCRIP1, MCRIP2, MCRS1, MCTS1, MCTS2, MCU, MCUR1, MDC1, MDH1, MDH1B, MDH2, MDK, MDM2, MDM4, MDN1, MDP1, ME1, MEA1, MEAF6, MEAK7, MECR,
MED1, MED10, MED11, MED13, MED13L, MED14, MED15, MED16, MED17, MED18, MED19, MED20, MED21, MED22, MED23, MED25, MED26, MED27, MED28, MED29, MED31, MED4, MED8, MED9, MEF2D,
MEGF8, MEGF9, MEIG1, MEIOB, MEIS1, MEIS2, MELK, MELTF-AS1, MEMO1, MEN1, MEPCE, MESD, METAP1, METAP1D, METAP2, METRNL, METTL1, METTL13, METTL14, METTL15, METTL16, METTL17, METTL18, METTL21A, METTL22,
METTL23, METTL25, METTL25B, METTL26, METTL2A, METTL2B, METTL3, METTL4, METTL5, METTL6, METTL8, METTL9, MEX3A, MEX3D, MFAP1, MFAP3, MFGE8, MFN1, MFN2, MFSD1, MFSD11, MFSD12, MFSD2B, MFSD8, MGA,
MGAT1, MGAT2, MGAT4B, MGC12916, MGC72080, MGME1, MGRN1, MGST3, MIA3, MIAT, MIB1, MIB2, MICAL1, MICAL2, MICALL1, MICALL2, MICOS10, MICOS10-NBL1, MICOS13, MICU1, MICU2, MID1IP1, MIDEAS, MIDN, MIEF1,
MIEF2, MIEN1, MIER1, MIER2, MIF, MIF4GD, MIGA1, MIIP, MIMS1, MIMS2, MINDY1, MINDY2, MINDY3, MINDY4, MINPP1, MIOS, MIPEP, MIR10A, MIR1181, MIR1204, MIR1224, MIR1236, MIR1253, MIR1282, MIR1292,
MIR1306, MIR1307, MIR130B, MIR132, MIR141, MIR142, MIR144, MIR1469, MIR146B, MIR1470, MIR148B, MIR1538, MIR1539, MIR17HG, MIR1908, MIR191, MIR1914, MIR1915, MIR1915HG, MIR193A, MIR193B, MIR200C, MIR21, MIR210, MIR210HG,
MIR2110, MIR212, MIR22, MIR22HG, MIR25, MIR2861, MIR301B, MIR3143, MIR3153, MIR3155A, MIR3155B, MIR3175, MIR3178, MIR3184, MIR3188, MIR3189, MIR3190, MIR3191, MIR3193, MIR3199-1, MIR3199-2, MIR320A, MIR3609, MIR3610, MIR3613,
MIR3615, MIR3618, MIR3648-1, MIR3649, MIR3651, MIR3652, MIR3655, MIR3656, MIR3661, MIR3667HG, MIR3678, MIR3684, MIR3687-1, MIR3912, MIR3913-1, MIR3913-2, MIR3917, MIR3918, MIR3928, MIR3936HG, MIR3939, MIR3944, MIR3960, MIR423, MIR425,
MIR4258, MIR4322, MIR4426, MIR4434, MIR4442, MIR4449, MIR4453, MIR4453HG, MIR4466, MIR4469, MIR4470, MIR4479, MIR449C, MIR4505, MIR4515, MIR4519, MIR451A, MIR451B, MIR4522, MIR4523, MIR4530, MIR4638, MIR4646, MIR4647, MIR4651,
MIR4658, MIR4664, MIR4665, MIR4674, MIR4678, MIR4687, MIR4690, MIR4707, MIR4716, MIR4727, MIR4732, MIR4734, MIR4741, MIR4754, MIR4781, MIR4784, MIR484, MIR611, MIR632, MIR636, MIR638, MIR647, MIR648, MIR658, MIR659,
MIR661, MIR663A, MIR663B, MIR7-3, MIR7-3HG, MIR718, MIR760, MIR762, MIR92B, MIR933, MIRLET7I, MIS12, MIS18A, MIS18BP1, MISO1, MITD1, MITF, MIX23, MKI67, MKNK1, MKRN1, MKRN2, MKRN3, MKS1, MLEC,
MLF2, MLH1, MLLT1, MLLT10, MLLT11, MLLT6, MLST8, MLX, MLXIP, MLYCD, MMAA, MMAB, MMACHC, MMADHC, MMGT1, MMP15, MMP17, MMP24, MMS19, MMS22L, MMUT, MNAT1, MND1, MNMIP1, MNT,
MOAP1, MOB1A, MOB1B, MOB2, MOB3A, MOB3C, MOB4, MOCOS, MOCS2, MOCS3, MOGS, MOK, MON1A, MON1B, MON2, MORC2, MORC3, MORF4L1, MORN1, MORN2, MOSPD2, MOSPD3, MOV10, MPC1, MPC2,
MPDU1, MPG, MPHOSPH10, MPHOSPH6, MPI, MPLKIP, MPND, MPP1, MPP3, MPPE1, MPRIP, MPST, MPV17, MPV17L2, MPZL1, MRE11, MRFAP1, MRFAP1L1, MRGBP, MRI1, MRM1, MRM2, MRM3, MRNIP, MROH8,
MRPL1, MRPL10, MRPL11, MRPL12, MRPL13, MRPL14, MRPL15, MRPL16, MRPL17, MRPL18, MRPL19, MRPL2, MRPL20, MRPL21, MRPL22, MRPL23, MRPL24, MRPL27, MRPL3, MRPL30, MRPL32, MRPL33, MRPL34, MRPL35, MRPL36,
MRPL37, MRPL38, MRPL39, MRPL4, MRPL40, MRPL41, MRPL42, MRPL43, MRPL44, MRPL46, MRPL47, MRPL48, MRPL49, MRPL50, MRPL51, MRPL52, MRPL53, MRPL54, MRPL55, MRPL57, MRPL58, MRPL9, MRPS10, MRPS11, MRPS12,
MRPS14, MRPS15, MRPS16, MRPS17, MRPS18A, MRPS18C, MRPS2, MRPS21, MRPS22, MRPS23, MRPS25, MRPS26, MRPS27, MRPS28, MRPS30, MRPS31, MRPS33, MRPS34, MRPS35, MRPS5, MRPS6, MRPS7, MRPS9, MRRF, MRS2,
MRTFA, MRTO4, MSANTD2, MSANTD3, MSH2, MSH3, MSH4, MSH6, MSI2, MSL1, MSL2, MSL3, MSMO1, MSN, MSRA, MSRB1, MSRB2, MST1, MST1P2, MST1R, MSTO1, MSTO2P, MT2A, MTA2, MTBP,
MTCH1, MTCH2, MTCP1, MTDH, MTERF1, MTERF2, MTERF3, MTERF4, MTF1, MTF2, MTFMT, MTFP1, MTFR1, MTFR1L, MTFR2, MTG1, MTG2, MTHFD1, MTHFD1L, MTHFD2, MTHFD2L, MTHFR, MTHFS, MTIF2, MTIF3,
MTM1, MTMR1, MTMR10, MTMR12, MTMR14, MTMR2, MTMR3, MTMR4, MTMR6, MTMR9, MTO1, MTOR, MTPAP, MTPN, MTR, MTRES1, MTREX, MTRFR, MTRR, MTSS2, MTTP, MTURN, MTX1, MTX2, MUC1,
MUL1, MUM1, MUS81, MUTYH, MVD, MVK, MVP, MXD1, MXD3, MXD4, MXRA7, MYADM, MYB, MYBBP1A, MYBL1, MYBL2, MYC, MYCBP, MYCBP2, MYCL, MYD88, MYDGF, MYEOV, MYH10, MYH7B,
MYH9, MYL12A, MYL12B, MYLIP, MYNN, MYO18A, MYO18B, MYO19, MYO1C, MYO1D, MYO9A, MYO9B, MZF1, MZT1, MZT2A, MZT2B, N4BP1, N4BP3, NAA10, NAA15, NAA16, NAA20, NAA25, NAA35, NAA38,
NAA40, NAA50, NAA60, NAA80, NAB1, NAB2, NABP1, NABP2, NACA, NACC1, NACC2, NADK, NADK2, NADSYN1, NAE1, NAF1, NAGK, NAGLU, NAGPA, NAIF1, NALF1, NAMPT, NANOS1, NANP, NANS,
NAP1L1, NAP1L4, NAPA, NAPB, NAPG, NARF, NARS1, NARS2, NASP, NAT10, NAT14, NAT9, NATD1, NAXD, NAXE, NBAS, NBEAL2, NBN, NBPF1, NBPF3, NBR1, NBR2, NCAPD2, NCAPD3, NCAPG,
NCAPG2, NCAPH, NCAPH2, NCBP1, NCBP2, NCBP3, NCDN, NCK1, NCKAP1, NCKAP5L, NCKIPSD, NCLN, NCOA3, NCOA4, NCOA5, NCOA6, NCOR1, NCOR2, NCR3LG1, NCS1, NCSTN, NDC1, NDC80, NDE1, NDEL1,
NDFIP1, NDOR1, NDRG1, NDST2, NDUFA1, NDUFA10, NDUFA11, NDUFA13, NDUFA2, NDUFA3, NDUFA5, NDUFA6, NDUFA7, NDUFA9, NDUFAB1, NDUFAF1, NDUFAF2, NDUFAF3, NDUFAF4, NDUFAF5, NDUFAF6, NDUFAF7, NDUFAF8, NDUFB1, NDUFB10,
NDUFB11, NDUFB2, NDUFB3, NDUFB5, NDUFB6, NDUFB7, NDUFB9, NDUFC1, NDUFC2, NDUFC2-KCTD14, NDUFS1, NDUFS3, NDUFS5, NDUFS6, NDUFS7, NDUFV1, NDUFV2, NDUFV3, NEAT1, NECAB3, NECAP1, NECAP2, NECTIN2, NEDD4, NEDD4L,
NEFH, NEIL2, NEIL3, NEK1, NEK10, NEK11, NEK2, NEK4, NEK5, NEK7, NEK8, NEK9, NELFA, NELFB, NELFCD, NEMP1, NEMP2, NENF, NETO2, NEU1, NEU3, NEURL2, NEURL4, NEUROD4, NF2,
NFAT5, NFATC1, NFATC2IP, NFATC3, NFE2, NFE2L1, NFE2L2, NFE2L3, NFIA, NFIC, NFIX, NFKB1, NFKB2, NFKBIA, NFKBIB, NFKBID, NFKBIE, NFKBIL1, NFRKB, NFS1, NFU1, NFX1, NFXL1, NFYA, NFYB,
NFYC, NGRN, NHEJ1, NHERF1, NHERF2, NHLRC2, NHLRC3, NHP2, NICOL1, NIFK, NINJ1, NIP7, NIPA2, NIPBL, NIPSNAP2, NIPSNAP3A, NIT1, NKAPD1, NKIRAS1, NKIRAS2, NKRF, NKTR, NLE1, NLN, NMBR,
NME1, NME1-NME2, NME2, NME3, NME4, NME6, NME7, NMNAT1, NMNAT2, NMRAL1, NMRK1, NMT1, NMT2, NMU, NNT, NOA1, NOAZFP, NOB1, NOC2L, NOC3L, NOC4L, NOCT, NOD1, NOL10, NOL11,
NOL12, NOL6, NOL7, NOL8, NOL9, NOLC1, NOM1, NOP10, NOP14, NOP14-AS1, NOP16, NOP2, NOP53, NOP56, NOP58, NOP9, NOPCHAP1, NOS1AP, NOSIP, NOTCH1, NOTCH2NLA, NOTUM, NOXA1, NPAS4, NPAT,
NPB, NPC1, NPC2, NPDC1, NPEPPS, NPHP4, NPLOC4, NPM1, NPM3, NPPB, NPRL2, NPTN, NPTXR, NQO1, NQO2, NR1D1, NR1D2, NR1H2, NR1H3, NR2C1, NR2C2, NR2C2AP, NR2F6, NR4A2, NR4A3,
NR6A1, NRARP, NRAS, NRBF2, NRBP1, NRBP2, NRDC, NRF1, NRM, NRN1L, NRROS, NRSN2, NSA2, NSD1, NSD2, NSD3, NSDHL, NSFL1C, NSG2, NSL1, NSMAF, NSMCE2, NSMCE4A, NSMF, NSRP1,
NSUN2, NSUN4, NSUN5, NSUN6, NT5C, NT5C3A, NT5C3B, NT5DC1, NT5DC2, NT5DC3, NT5M, NTAN1, NTAQ1, NTHL1, NTMT1, NTN3, NTPCR, NTRK1, NTSR2, NUB1, NUBP2, NUBPL, NUCB1, NUCKS1, NUCLEOLIN,
NUDC, NUDCD1, NUDCD2, NUDCD3, NUDT1, NUDT12, NUDT13, NUDT15, NUDT16, NUDT16L1, NUDT18, NUDT19, NUDT2, NUDT21, NUDT22, NUDT3, NUDT4, NUDT4B, NUDT5, NUDT6, NUDT8, NUDT9, NUF2, NUFIP1, NUFIP2,
NUMA1, NUMB, NUMBL, NUP107, NUP133, NUP153, NUP155, NUP160, NUP188, NUP205, NUP210, NUP214, NUP35, NUP37, NUP42, NUP43, NUP50, NUP54, NUP58, NUP62CL, NUP85, NUP88, NUP93, NUP98, NUS1,
NUSAP1, NUTF2, NVL, NXF1, NXPH3, NXT1, NYAP1, OAF, OARD1, OAT, OAZ1, OAZ3, OBI1, OCA2, OCEL1, ODAD1, ODAD3, ODAD4, ODC1, ODF2, ODF2L, ODR4, OFD1, OGA, OGDH,
OGDHL, OGFOD1, OGFOD2, OGFOD3, OGFR, OGG1, OGT, OIP5, OIP5-AS1, OLA1, OPA1, OPLAH, OPN3, OPRL1, OPTN, OR1E2, OR2Z1, OR51B5, ORAI1, ORAI2, ORAI3, ORC1, ORC3, ORC4, ORC5,
ORC6, ORMDL1, ORMDL2, ORMDL3, OS9, OSBP, OSBPL11, OSBPL2, OSBPL3, OSBPL5, OSBPL6, OSBPL7, OSBPL8, OSER1, OSGEP, OSGEPL1, OSGIN1, OSGIN2, OSR2, OST4, OSTC, OSTF1, OSTM1, OTOP2, OTUB1,
OTUD1, OTUD3, OTUD4, OTUD5, OTUD6B, OTUD7B, OTULIN, OXA1L, OXCT1, OXLD1, OXNAD1, OXSR1, P2RX4, P2RX5, P2RX5-TAX1BP3, P2RX6, P2RX6P, P2RY1, P3H1, P4HA1, P4HA2, P4HB, PA2G4, PAAF1, PABIR1,
PABIR2, PABPC1, PABPC1L, PABPC4, PABPN1, PACRG, PACRGL, PACS1, PACS2, PACSIN2, PAF1, PAFAH1B1, PAFAH1B2, PAFAH1B3, PAGR1, PAICS, PAIP1, PAIP2, PAK1IP1, PAK2, PAK4, PALB2, PALD1, PALS2, PAM16,
PAN3, PAN3-AS1, PANK2, PANK3, PANK4, PANX1, PAPOLA, PAPOLG, PAQR3, PAQR4, PAQR8, PARD6A, PARD6B, PARK7, PARL, PARN, PARP1, PARP12, PARP16, PARP2, PARP3, PARP6, PARP9, PARPBP, PARS2,
PASK, PATL1, PATZ1, PAXBP1, PAXBP1-AS1, PAXIP1, PAXX, PBDC1, PBK, PBLD, PBRM1, PBX2, PC, PCBD1, PCBD2, PCBP1, PCBP1-AS1, PCBP2, PCCA, PCED1A, PCF11, PCGF1, PCGF2, PCID2, PCIF1,
PCLAF, PCM1, PCMT1, PCMTD1, PCNA, PCNA-AS1, PCNP, PCNT, PCNX3, PCNX4, PCOTH, PCSK2, PCSK4, PCSK7, PCTP, PCYOX1, PCYOX1L, PCYT1A, PCYT2, PDAP1, PDCD10, PDCD11, PDCD2, PDCD2L, PDCD4,
PDCD5, PDCD6, PDCD6IP, PDCD7, PDCL, PDCL3, PDE12, PDE3B, PDE4A, PDE4DIP, PDE6D, PDE7A, PDE8A, PDF, PDHA1, PDHB, PDHX, PDIA3, PDIA4, PDIA5, PDIA6, PDIK1L, PDK1, PDLIM5, PDLIM7,
PDP2, PDPK1, PDPR, PDRG1, PDS5A, PDSS1, PDSS2, PDXDC1, PDXDC2P-NPIPB14P, PDXK, PDXP, PDZD11, PDZD8, PEA15, PEAK1, PEBP1, PEDS1, PEDS1-UBE2V1, PEF1, PELI1, PELP1, PEMT, PEPD, PER1, PER2,
PER3, PES1, PET100, PET117, PEX1, PEX10, PEX11B, PEX11G, PEX12, PEX13, PEX14, PEX16, PEX19, PEX26, PEX3, PEX5, PEX6, PEX7, PFAS, PFDN2, PFDN4, PFDN5, PFKFB2, PFKFB3, PFKL,
PFKM, PFKP, PFN1, PFN4, PGAM1, PGAM5, PGAP2, PGAP6, PGBD1, PGBD4, PGD, PGGHG, PGK1, PGLS, PGM2, PGM3, PGP, PGPEP1, PGRMC1, PGRMC2, PGS1, PHACTR4, PHAF1, PHAX, PHB1,
PHB2, PHETA1, PHF1, PHF10, PHF12, PHF13, PHF19, PHF20, PHF20L1, PHF21A, PHF23, PHF5A, PHF7, PHF8, PHIP, PHKA2, PHKB, PHKG2, PHLDA1, PHLDA2, PHLDB1, PHOSPHO2, PHOSPHO2-KLHL23, PHPT1, PHRF1,
PHTF1, PHTF2, PHYKPL, PI4K2A, PI4K2B, PI4KA, PI4KB, PIAS1, PIAS3, PIAS4, PIBF1, PICALM, PICSAR, PIDD1, PIERCE1, PIEZO1, PIF1, PIGA, PIGB, PIGC, PIGF, PIGG, PIGH, PIGK, PIGL,
PIGM, PIGN, PIGO, PIGP, PIGQ, PIGS, PIGT, PIGU, PIGV, PIGW, PIGX, PIGY, PIGZ, PIH1D1, PIH1D2, PIK3C3, PIK3CA, PIK3IP1, PIK3R1, PIK3R2, PIK3R4, PIKFYVE, PILRB, PIM1, PIM2,
PIM3, PIMREG, PIN1, PINK1, PINX1, PIP4K2A, PIP4K2B, PIP4K2C, PIP4P1, PIP5K1C, PISD, PITHD1, PITPNA, PITPNB, PITPNC1, PITPNM1, PITRM1, PITX1, PITX3, PJA2, PJVK, PKIB, PKIG, PKM, PKMYT1,
PKN1, PKN2, PKN3, PKNOX1, PKP2, PKP3, PKP4, PLA2G12A, PLA2G15, PLA2G4C, PLAG1, PLAGL1, PLAGL2, PLBD2, PLCB3, PLCG1, PLCG2, PLCL1, PLD1, PLD2, PLD3, PLD6, PLEC, PLEKHA3, PLEKHA8,
PLEKHA8P1, PLEKHB2, PLEKHF1, PLEKHF2, PLEKHG2, PLEKHG4, PLEKHG5, PLEKHH3, PLEKHJ1, PLEKHM1P1, PLEKHM2, PLEKHN1, PLIN2, PLIN3, PLK1, PLK3, PLK4, PLLP, PLOD1, PLOD3, PLP2, PLPBP, PLPP6, PLRG1, PLSCR1,
PLSCR3, PLXNA3, PLXNB1, PLXNB3, PMAIP1, PMEL, PMF1, PMF1-BGLAP, PML, PMM1, PMM2, PMPCA, PMPCB, PMS1, PMS2, PMS2P1, PMS2P3, PMS2P4, PMVK, PNKD, PNKP, PNMA1, PNMA8A, PNMT, PNN,
PNO1, PNP, PNPLA2, PNPLA4, PNPLA7, PNPT1, PNRC1, PNRC2, POC1A, POC1B, POC1B-GALNT4, POC5, PODNL1, PODXL2, POFUT1, POFUT2, POFUT3, POFUT4, POGK, POGLUT1, POGLUT2, POGZ, POLA1, POLA2, POLB,
POLD1, POLD2, POLD3, POLD4, POLDIP2, POLDIP3, POLE, POLE2, POLE3, POLE4, POLG, POLG2, POLH, POLK, POLL, POLM, POLQ, POLR1A, POLR1B, POLR1C, POLR1D, POLR1E, POLR1F, POLR1G, POLR1H,
POLR2A, POLR2B, POLR2C, POLR2D, POLR2E, POLR2F, POLR2G, POLR2H, POLR2I, POLR2J, POLR2J3, POLR2J4, POLR2K, POLR2L, POLR2M, POLR3A, POLR3B, POLR3C, POLR3D, POLR3E, POLR3F, POLR3G, POLR3GL, POLR3H, POLR3K,
POLRMT, POM121, POM121C, POMK, POMP, POMT1, POMT2, POMZP3, POP1, POP4, POP5, POP7, POR, PORCN, POT1, POU2F1, POU2F3, POU3F1, POU3F2, POU4F1, POU6F1, PPA1, PPA2, PPAN, PPAN-P2RY11,
PPARA, PPARD, PPARGC1B, PPAT, PPCDC, PPCS, PPDPF, PPFIA1, PPFIA3, PPHLN1, PPIA, PPIB, PPID, PPIE, PPIF, PPIG, PPIH, PPIL1, PPIL2, PPIL4, PPIL6, PPM1B, PPM1D, PPM1E, PPM1F,
PPM1G, PPM1H, PPM1J, PPM1K, PPM1L, PPM1N, PPME1, PPOX, PPP1CA, PPP1CB, PPP1CC, PPP1R12A, PPP1R12B, PPP1R12C, PPP1R13L, PPP1R14A, PPP1R14B, PPP1R15A, PPP1R15B, PPP1R2, PPP1R21, PPP1R26, PPP1R27, PPP1R35, PPP1R37,
PPP1R3D, PPP1R3E, PPP1R42, PPP1R7, PPP1R8, PPP1R9B, PPP2CA, PPP2CB, PPP2R1A, PPP2R1B, PPP2R3B, PPP2R3C, PPP2R5A, PPP2R5B, PPP2R5C, PPP2R5E, PPP3CB, PPP3CC, PPP3R1, PPP4C, PPP4R1, PPP4R1L, PPP4R2, PPP4R3A, PPP4R3B,
PPP5C, PPP6C, PPP6R1, PPP6R2, PPP6R3, PPRC1, PPT1, PPTC7, PPWD1, PQBP1, PRADC1, PRAME, PRC1, PRCC, PRCP, PRDM15, PRDM4, PRDX1, PRDX2, PRDX3, PRDX4, PRDX5, PRDX6, PREB, PRELID1,
PRELID2, PRELID3A, PRELID3B, PREP, PREX1, PRG3, PRICKLE3, PRICKLE4, PRIM1, PRIM2, PRIMPOL, PRKAA1, PRKAB1, PRKAB2, PRKACA, PRKACB, PRKAG1, PRKAR1A, PRKAR1B, PRKAR2A, PRKAR2B, PRKCA, PRKCB, PRKCD, PRKCE,
PRKCI, PRKCQ, PRKCSH, PRKDC, PRKN, PRKRA, PRKRIP1, PRKX, PRMT1, PRMT2, PRMT2IP, PRMT3, PRMT5, PRMT6, PRMT7, PRMT9, PRNP, PROCA1, PRORP, PRORSD1P, PROSER1, PROSER2, PRP4K, PRPF18, PRPF19,
PRPF3, PRPF31, PRPF38A, PRPF38B, PRPF39, PRPF4, PRPF40A, PRPF40B, PRPF6, PRPF8, PRPS1, PRPS2, PRPSAP1, PRR11, PRR12, PRR13, PRR14, PRR14L, PRR19, PRR29, PRR5-ARHGAP8, PRR7, PRRC1, PRRC2C, PRRG2,
PRRT2, PRSS21, PRSS27, PRUNE1, PRXL2A, PRXL2B, PRXL2C, PSAP, PSAT1, PSCA, PSD, PSD4, PSEN1, PSEN2, PSENEN, PSIP1, PSKH1, PSMA1, PSMA2, PSMA3, PSMA3-AS1, PSMA4, PSMA5, PSMA6, PSMA7,
PSMB1, PSMB10, PSMB2, PSMB3, PSMB4, PSMB5, PSMB6, PSMB7, PSMC1, PSMC2, PSMC3, PSMC3IP, PSMC4, PSMC5, PSMC6, PSMD1, PSMD10, PSMD11, PSMD12, PSMD13, PSMD14, PSMD2, PSMD3, PSMD4, PSMD5,
PSMD6, PSMD7, PSMD8, PSMD9, PSME1, PSME2, PSME3, PSME3IP1, PSME4, PSMG1, PSMG2, PSMG3, PSMG4, PSPC1, PSPH, PSRC1, PSTK, PTAR1, PTBP1, PTBP3, PTCD1, PTCD2, PTCD3, PTDSS1, PTDSS2,
PTEN, PTGDR2, PTGER3, PTGES2, PTGES3, PTGFRN, PTGR3, PTK2, PTK2B, PTMA, PTMS, PTOV1, PTP4A1, PTP4A2, PTPA, PTPDC1, PTPMT1, PTPN1, PTPN11, PTPN18, PTPN2, PTPN23, PTPN4, PTPRCAP, PTPRN,
PTPRN2, PTPRS, PTRH1, PTRH2, PTRHD1, PTS, PTTG1, PTTG1IP, PUF60, PUM1, PUM3, PURA, PURB, PURG, PUS1, PUS10, PUS7, PUS7L, PUSL1, PVT1, PWP1, PWP2, PWWP2B, PXK, PXMP2,
PXMP4, PXN, PXT1, PYCR1, PYCR2, PYCR3, PYGB, PYGL, PYGO2, PYROXD1, QARS, QDPR, QKI, QNG1, QPCTL, QPRT, QRFP, QRICH1, QRSL1, QSER1, QSOX1, QSOX2, QTGAL, QTRT1, QTRT2,
R3HCC1, R3HDM1, R3HDM4, RAB10, RAB11A, RAB11FIP1, RAB11FIP2, RAB14, RAB18, RAB1A, RAB1B, RAB21, RAB22A, RAB23, RAB24, RAB26, RAB27A, RAB28, RAB2A, RAB2B, RAB30, RAB31, RAB33B, RAB34, RAB35,
RAB37, RAB39A, RAB3A, RAB3GAP1, RAB3GAP2, RAB3IL1, RAB40C, RAB43, RAB4A, RAB4B, RAB4B-EGLN2, RAB5A, RAB5B, RAB5C, RAB5IF, RAB6A, RAB7A, RAB8A, RAB8B, RAB9A, RABEP1, RABEP2, RABEPK, RABGAP1L, RABGEF1,
RABGGTA, RABGGTB, RABIF, RABL2A, RABL2B, RABL3, RABL6, RAC1, RAC2, RAC3, RACGAP1, RACK1, RAD1, RAD17, RAD18, RAD21, RAD21-AS1, RAD23A, RAD23B, RAD50, RAD51, RAD51AP1, RAD51B, RAD51C, RAD51D,
RAD51L3-RFFL, RAD54B, RAD54L, RAD9A, RAD9B, RADIL, RAE1, RAET1K, RAF1, RAI14, RALA, RALB, RALBP1, RALGAPB, RALGDS, RALY, RAMAC, RAN, RANBP1, RANBP10, RANBP2, RANBP3, RANBP6, RANBP9, RANGAP1,
RAP1A, RAP1B, RAP1GAP, RAP1GDS1, RAP2A, RAP2B, RAP2C, RAPGEF1, RAPGEF3, RAPGEF6, RAPGEFL1, RARS1, RARS2, RASA1, RASA2, RASA3, RASA4CP, RASGRP2, RASIP1, RASL11A, RASSF3, RASSF7, RAVER1, RB1, RB1CC1,
RBAK, RBAK-RBAKDN, RBBP4, RBBP5, RBBP6, RBBP7, RBBP8, RBCK1, RBFA, RBFOX2, RBIS, RBKS, RBL1, RBL2, RBM10, RBM12, RBM14, RBM14-RBM4, RBM15, RBM15B, RBM17, RBM18, RBM19, RBM22, RBM25
